deaminase activity
Danio rerio, Gene Ontology annotations

Catalysis of the removal of an amino group from a substrate, producing a substituted or nonsubstituted ammonia (NH4+/NH2R).

Identifier: GO:0019239
Parent terms: is a hydrolase activity, acting on carbon-nitrogen (but not peptide) bonds
Child terms with annotated genes: double-stranded RNA adenosine deaminase activity (4); adenosine deaminase activity (12); cytidine deaminase activity (3); dCMP deaminase activity (1); glucosamine-6-phosphate deaminase activity (1); dCTP deaminase activity (1); 2'-deoxyadenosine deaminase activity (1); adenosine-phosphate deaminase activity (3); N6-methyl-AMP deaminase activity (1)
Aspect: molecular function
Evidence codes: IEA electronic annotation

Genes annotated directly: enables, IEA (7):
mapda, ampd2a, ada2b, ampd2b, ampd3a, ada, ada2a

Further genes annotated to more specific terms (12):
adad1, adad2, adar, adarb1a, adarb1b, adarb2, adat2, cdaa, cdadc1, gnpda2, lacc1, zgc:103586
